Gm14434
Mus musculus, miEAA, miRTarBase mature

microRNAs (3):
mmu-miR-150-5p, mmu-miR-5127, mmu-miR-540-3p
